Retinoschisin (RS1)
Therapeutic Target Database, clinical trial target

Gene: RS1
Synonyms: X-linked juvenile retinoschisis protein; RS1
Function: May be active in cell adhesion processes during retinal development.

Drugs by highest clinical status
Phase 1/2: BIIB-087
